Phenotype: resistance to chemicals: absent (ethanol)
Species: Saccharomyces cerevisiae S288C
Database: Saccharomyces Genome Database phenotype annotations
Parent terms: is a resistance to chemicals: absent

Genes whose perturbation gives this phenotype (1):
- SEC24 (COPII subunit SEC24): reduction of function, classical genetics, elevated temperature (37°C) PMID:30459179
